microRNA family: miR-252-5p
Species: Drosophila melanogaster
Database: TargetScan Fly 7.2
Method: predicted from conserved seed matches in 3' UTRs; 8mer sites are usually the strongest, then 7mer-m8 and 7mer-A1

Predicted targets whose best site is 7mer-a1 (176):
tum, aux, l(2)k01209, CG7903, CG1103, Dsp1, PheRS-m, CG18766, Tsp66E, ftz-f1, Mrp5, cv-2, Fit1, CG30419, CG1275, ThrRS, larp, robo2, fus, Indy, CG12576, GCS1, stol, CG12605, GATAd,
fliI, hh, cos, nAChRalpha6, opa, Myd88, smo, CG46385, CG42542, how, Nasp, SCCRO3, CG8500, SppL, ham, CAH3, sd, PolI, vn, pall, CG13097, ctp, Bruce, CG31109, CG9784,
kis, Rok, CanA-14F, Teh2, Ubx, pnut, CG7611, skd, hfw, wech, CG12851, rtet, slp2, Timp, cic, Tsp42Eg, fusl, LanB1, CG13362, rdgA, POSH, Papst2, Hnf4, Ctr1B, rin,
htt, Slik, Vha26, CG4768, fra, Evi5, meso18E, Su(Tpl), CG14657, sls, Btk, wun2, Rh50, numb, CrebA, Ldsdh1, CG17746, CG11811, fs(1)h, CG45092, Doa, Su(z)12, ph-p, CalpB, Hel25E,
Letm1, drl, zip, CG42354, Art4, CG5902, CG12531, mew, e(y)3, SdhA, CG2082, Pal2, CG42841, DnaJ-60, CG3285, CG13954, CG2938, NimC2, Ptp10D, dnc, hts, S1P, CG8539, sona, Mrp4,
Con, CG10359, PGAP2, CG12769, Arglu1, osa, Crtc, Atat, Mid1, cue, BicD, PpD3, PolG1, Hs3st-A, wgn, Myc, Pfrx, Ccm3, Phs, lig, ImpL2, wdp, Syx1A, mys, Hip14,
Ubr1, ytr, Mical, CG13739, Eaat1, CG32195, AGO1, ND-SGDH, Ugt36A1, Dfd, svp, Rich, CG33181, CG2017, CG9399, Df31, CG11309, morgue, cher, hlk, Gprk2, VhaAC45, Hecw, Dscam1, orb2,
cathD

Predicted targets whose best site is 7mer-m8 (104):
Dip-B chinmo Liprin-alpha CG12219 Tpst GlcAT-P kappaB-Ras CG15431 Egfr Abca3 CG16779 Dop1R1 ITP CG5953 Cftr ltl CG14853 olf186-M if Ae2 Afti sinu CG5026 CG18249 Pgd
CG14857 Fas1 CG10916 Pgant6 loaf Pka-R2 vimar Nedd4 tou CG5937 Tmep Dg CG1620 egh Fur1 DIP-alpha CG1146 CG15465 Lerp ptc Gclm CG34355 CG10011 Nha2 Gclc
Rcd5 aPKC CG4607 CG8405 Hsl apt Cngl Pgant3 Usp2 Adss eIF2gamma mio rg CG16868 out CG13728 Faf2 CG10353 heca CG32121 fd3F CG32052 RASSF8 CG31678 CG10598
CG9132 bru3 ap Oatp30B Hs3st-B CG5854 tai RYBP DAT Trc8 spag CG5500 Nckx30C CG8314 Delta Nuak CG43078 Khc-73 Tmtc3 Larp4B CG44422 CG5910 fray CG1504 sqh
bab1 CG6006 Eip93F Raf

Predicted targets whose best site is 8mer (162):
Spn, Rgk3, Ypel, scrt, Hs2st, Cam, Myo31DF, Ac13E, mam, CG6928, amon, yrt, Rfk, peb, Nhe2, slbo, CG4853, Notum, E(Pc), CG14015, Naprt, CG32137, trio, wol, sm,
hth, CG9717, qkr54B, bol, CG32813, Mrtf, ATP8B, GABA-B-R1, rsh, Crag, comm2, Hsp67Ba, AhcyL1, sdt, foi, unc-13-4A, CG4822, Kat60, zfh1, CG4615, CG32428, Nadk1a, CG13928, CG1812, CG46309,
Calx, CG17816, roq, Ttd14, AP-1gamma, CG9257, CG43783, Samuel, Task6, Tdg, Prestin, slow, CG6574, superdeath, CG8944, side-IV, ome, Upf2, btsz, AdamTS-B, sigmar, PRL-1, Ndfip, ASPP, alpha-Man-Ib,
neur, ec, CG12164, MFS3, CG7702, MtnD, rgr, CG14995, Bsg, fz4, DopEcR, Leash, Dgkepsilon, Ca-alpha1T, fdl, dpy, LPCAT, Sema2b, cyst, Tnpo, CG10384, CG13005, Mlc-c, CG1943, unc-45,
CG12912, rictor, CG30187, Hr3, Pgant2, msi, CG7497, Syn1, bru2, CCHa1, Sema2a, mmy, daw, gprs, CG6428, mdu, Fas2, mthl5, Pvf2, CG31635, Syt1, ths, rogdi, didum, CG46321,
CG11357, bma, CG32100, nerfin-1, twz, rdog, Zip48C, gol, Hsepi, MRP, l(3)neo38, ihog, Patj, Fnta, GluClalpha, robo1, pan, Scr, CG13300, NetB, Naam, CG4455, Sxl, CG7536, CG7369,
CG4239, Camta, fru, CG6959, CG8034, Dyb, para, por, CG34112, CG6983, Vajk1, CG14439
